Organism: Homo sapiens
Source: Rat Genome Database disease ontology annotations
Evidence codes: EXP inferred from experiment; IAGP association of genotype and phenotype

Genes annotated directly (1):
- RBM10 (RNA binding motif protein 10): EXP from CTD; IAGP from ClinVar; IAGP from OMIM; 4 more

Disease: TARP syndrome
A syndrome characterized by talipes equinovarus, atrial septal defect, Robin sequence (micrognathia, cleft palate, and glossoptosis), and persistent left superior vena cava typically resulting in late prenatal or early postnatal mortality that has material basis in hemizygous mutation in the RBM10 gene on chromosome Xp11.3.
Identifier: DOID:0111780
Synonyms: Pierre Robin sequence-congenital heart defect-talipes syndrome; Pierre Robin syndrome-congenital heart defect-talipes syndrome; Pierre Robin syndrome with congenital heart malformation and clubfoot; RBM10-RELATED CONDITION; talipes equinovarus, atrial septal defect, Robin sequence, and persistence of left superior vena cava; talipes equinovarus-atrial septal defect-Robin sequence-persistence of the left superior vena cava syndrome
Parent terms: is a X-linked monogenic disease; is a clubfoot; is a congenital heart disease; is a Weissenbacher-Zweymuller syndrome
